# junctional epidermolysis bullosa

Organism: Xenopus tropicalis
Source: Alliance of Genome Resources disease annotations
Evidence codes: IEA electronic annotation

An epidermolysis bullosa that is characterized by recurrent blistering located in the lamina lucida of the basement membrane secondary to minor trauma, which can cause limited wounds, dehydration, electrolyte abnormalities, severe infection, among other issues, and has material basis in mutation in genes related to laminin 332, which strengthens the skin.

Associated genes (7):
- lamb3 (laminin subunit beta 3): implicated via orthology, IEA based on LAMB3 (Hsa)
- lama3 (laminin subunit alpha 3): implicated via orthology, IEA based on LAMA3 (Hsa), Lama3 (Mmu)
- lamc2 (laminin subunit gamma 2): implicated via orthology, IEA based on LAMC2 (Hsa)
- itgb4 (integrin subunit beta 4): implicated via orthology, IEA based on ITGB4 (Hsa)
- itga3 (integrin subunit alpha 3): implicated via orthology, IEA based on ITGA3 (Hsa)
- itga6 (integrin subunit alpha 6): implicated via orthology, IEA based on ITGA6 (Hsa)
- col17a1 (collagen, type XVII, alpha 1): implicated via orthology, IEA based on COL17A1 (Hsa), Col17a1 (Mmu); IEA based on COL17A1 (Hsa)

Identifier: DOID:3209
Synonyms: congenital junctional epidermolysis bullosa; epidermolysis bullosa junctionalis; epidermolysis bullosa progressiva; Herlitz's disease; Herlitz disease
Parent terms: is a epidermolysis bullosa
Child terms with annotated genes: junctional epidermolysis bullosa with pyloric atresia (2); junctional epidermolysis bullosa Herlitz type (3); junctional epidermolysis bullosa non-Herlitz type (5)
